# early-onset ataxia with oculomotor apraxia and hypoalbuminemia

Organism: Saccharomyces cerevisiae S288C
Source: Alliance of Genome Resources disease annotations
Evidence codes: IEA electronic annotation

An autosomal recessive cerebellar ataxia that is characterized by progressive cerebellar ataxia including oculomotor apraxia, severe neuropathy and hypoalbuminemia, has material basis in autosomal recessive inheritance of mutation in the APTX gene.

Associated genes (1):
- HNT3 (DNA 5'-adenosine monophosphate hydrolase): implicated via orthology, IEA based on APTX (Hsa), Aptx (Dme); IEA based on APTX (Hsa)

Identifier: DOID:0050754
Synonyms: adult-onset ataxia with oculomotor apraxia; AOA; AOA1; ataxia-oculomotor apraxia 1; ataxia-oculomotor apraxia syndrome; Ataxia-telangiectasia-like syndrome
Parent terms: is a autosomal recessive cerebellar ataxia; is a apraxia; is a Hypoalbuminemia
